Organism: Homo sapiens
Source: ChEA3 tissue library, innate immunity
Content: genes co-expressed with the factor in samples of this tissue

Co-expressed genes (300):
PKIA, NSG2, REEP1, DPYSL3, SLC17A6, NREP, STMN2, EBF3, RGMB, TUB, GNG2, NCAN, POU4F1, CRMP1, TMEM35A, ADCYAP1, GNAO1, IRX2, SYT4, ELAVL4, NRXN1, SNAP91, CD24, FEZ1, LMTK3,
EBF2, APLP1, NDRG4, INA, KIAA0408, NUDT11, ATP1A3, PJA1, SYT13, PRR36, GPM6A, NOVA1, CTNNA2, NAP1L3, SIX2, ZIC1, DNER, TUBB2B, CPE, CCDC184, RBFOX1, MAPT, PPFIA2, NTM, CHL1,
KCNQ2, TCAF1, KIF26B, NPAS3, PSD2, ST8SIA2, TUBB4A, SBK1, MORN4, EFNB3, SOBP, RBFOX2, NAPB, CASK, DPYSL5, CDK5R1, SEMA6A, POU3F3, JPH4, CBLN1, NMNAT2, HSDL1, DLG2, DCX, CTNND2,
FHL1, PDZD4, FAM171A1, NRXN2, SOX11, B4GAT1, SCD5, MAP9, ROBO2, PAK3, MAP6, EN1, GRIA2, RUNX1T1, DCLK2, ARHGAP21, GPM6B, RGS8, DPP10, RAB3C, HTATSF1, SCN3B, NOL4, MAPK10, RAB6B,
B3GALNT1, TFAP2B, RALYL, PIP4K2B, SHC3, PAFAH1B1, SCHIP1, RCOR2, AGAP1, CHD5, PTPRD, ENO2, PAK5, PGAP4, DIRAS1, ELAVL2, OLFM1, CALB2, FGF11, KLHDC8A, SERTAD4, SEZ6L, USP22, CNTN1, KIF21A,
RFX4, SV2A, ZIC2, KIF3C, NHLH2, CASTOR3P, CACNA2D1, PHYHIPL, GRIA4, MTURN, KIF5A, DIRAS3, RP11-382A20.3, NEUROD6, STMN4, KIF5C, GRIA1, PFN2, BRSK2, POU3F2, NLGN3, NXPH4, TMEM178B, ANK2, SEPTIN3,
SLAIN1, GRIK5, TTC3, KIF3A, PTPRN2, ADGRB3, NYAP1, DDAH1, KLC1, TCEAL2, KIAA1549L, PAM, VANGL2, SLC35F1, CLIP3, GALNT8, CACHD1, SNCAIP, RAB3A, MCF2L, FNBP1L, IRX1, NDN, ZNF536, PPP2R2B,
NEO1, AUTS2, STOX2, ZNF853, CACNG4, CXADR, SNAP25, GDPD2, NFIB, NCAM2, STMN3, ACTL6B, LRRN1, MAP2, NLGN4X, CASD1, MAGED4B, SALL2, PLPPR1, PODXL2, SOX1, ADCY5, ADCY1, CDH2, TMEM196,
CAMKV, MYT1L, ST6GAL2, PHF21B, MAGI1, BASP1, ARFGEF3, RTN3, RP3-403A15.5, DPYSL4, PTN, CPLX2, PLPPR4, NADK2, CADPS, ATCAY, MLLT11, MEX3A, UBE2QL1, NRG3, PCP4L1, KAZN, SHROOM2, ADGRB2, IL17RD,
LDB2, NFIA, NAP1L2, SPTBN2, VAT1L, SCAMP1, MARCHF4, GPRASP2, LMX1B, ELFN2, ARHGAP35, PCDHGB6, SRCIN1, TRIM9, ZIC4, MN1, LHFPL4, CSPG5, KIFAP3, CNR1, FIBIN, TRIM67, SCN2A, NGRN, SORBS1,
TRAM1L1, PCDH10, TCEAL4, KIAA1549, MPP2, RAB9B, GOLGA2P10, ABI2, ZNF521, SMIM10L2A, ADCYAP1R1, IGDCC4, ZNF423, GRIN2B, ARHGEF25, DCLK1, GRIA3, CSRNP3, MAST1, TMEFF1, APBA2, PURG, PNMA8A, PNMA2, BEX1,
SYBU, LRIG1, GPRASP1, MAGED4, CACNG7, FAM171B, CORO2B, L1CAM, POU3F4, TSPAN5, MEGF10, ABCA3, DZIP3, PAX3, NKAIN1, TMEM132C, RCN2, SYT1, ZMYND11, KLHL1, PEG10, PDZRN3, GNG3, ATP1A2, NDFIP1

Transcription factor: PBX3 (PBX homeobox 3)
